Rhinitis
Homo sapiens, Enrichr library DisGeNET

Set type: genes associated with a disease
Resource: https://www.disgenet.org

Genes (99):
CD14 S100A7 CDC42 VIP SCGB2A2 SIGLEC7 MIR483 IL4 FLG MFN1 CSF2 HPGDS HIF1A CFAP298 RNASE3 FCER1A F2RL1 NPY CCR3 HMOX1 IL17A FOXJ1 DEFB4B BDNF FIS1
IGHE IL2RB BDKRB1 TNF IL2RA NOS2 MUC5AC NFIA IL3 KHSRP GSTK1 IL1B C3 SCGB1A1 ADRB2 ICAM1 VEGFA GATA3 IL4R EGFR CCL7 CCL11 FCGR2A IDUA CCL13
SLC3A2 ODAD2 PSIP1 AR TBXA2R OPA1 DRC2 HDC RSPH1 MBL2 TNFRSF1B HLA-G CYSLTR1 DEFB4A FN1 TLR2 DNAAF5 WG HRH1 CX3CR1 HYDIN HLA-A HNMT SLCO6A1 HBD
ZMYND10 DBNL HCLS1 PCLAF HLA-B CD68 CCL5 SPAG1 NGF LAMC2 UCN IL13 CX3CL1 CFTR CYP2D6 IL5 IL18 KLK11 CUX1 AOC1 ISG20 DNAAF11 IFNLR1 HLA-C
